Blau syndrome
Homo sapiens, Enrichr library Rare Diseases GeneRIF ARCHS4 Predictions

Set type: genes associated with a disease
Resource: https://www.ncbi.nlm.nih.gov/gene/about-generif

Genes (200):
AC013444.1, ACOD1, ACSL1, ADA2, ADAM8, ADGRE1, ADGRE2, ADORA2A, AMPD3, AOAH, AP5B1, APOBR, AQP9, ARAP1, ARHGAP30, ARHGAP31, ARRB2, BACH1, BCL3, C3AR1, C5AR1, CASP5, CCR1, CCR5, CCRL2,
CD274, CD300E, CD300LB, CD4, CD53, CD68, CEBPB, CHST11, CHST15, CLEC4E, CLEC7A, CSF2RB, CTSS, CXCL3, CXCL8, CYBB, CYTH1, CYTH4, DDX60L, DENND5A, DHX58, DOCK2, DOCK8, EFHD2, EHBP1L1,
EHD1, ELF4, ELL, EMILIN2, EVI2B, FCGR2C, FGL2, FGR, FMNL1, FOSL2, FPR2, GBP2, GMIP, GPR132, GPR84, GRAMD1A, HCAR2, HCK, HCLS1, HELZ2, ICAM1, IER3, IFIH1, IFNGR2, IGF2R,
IL10RA, IL17RA, IL1RN, IL27, IL6R, IRAK2, IRAK3, IRF1, IRF5, ITGAX, KDM6B, KDM7A, LACTB, LAPTM5, LCP1, LCP2, LILRA1, LILRA6, LILRB1, LILRB2, LILRB3, LILRB4, LIPN, LITAF, LYN,
MAN2B1, MAPKAPK2, MCL1, MGAT1, MMP19, MPEG1, MSC, MX2, MXD1, MYO1G, MYO9B, N4BP1, NADK, NAMPT, NCF1B, NCF2, NFKB1, NFKB2, NFKBIE, NIBAN1, NINJ1, NLRP3, NOD2, NPL, OASL,
OGFRL1, OSCAR, PARP14, PELI1, PFKFB3, PIK3AP1, PIK3R5, PILRA, PIM3, PLAUR, PLBD1, PLEK, PLEKHO2, PLXNC1, PPP1R18, PRKCD, PSAP, PTAFR, PTGS2, PTPRC, PTPRE, PTPRJ, RAPGEF1, RASSF2, RASSF5,
RELB, RELT, RNF149, RNF19B, SBNO2, SERPINB2, SIGLEC1, SIGLEC14, SIGLEC9, SIRPA, SLAMF7, SLC15A3, SLC2A6, SLC43A2, SMAP2, SOCS3, SOD2, SPI1, SQOR, SRC, STAT6, STK40, STX11, TAP1, TBXAS1,
TCIRG1, THEMIS2, TICAM1, TLR1, TLR2, TLR4, TLR6, TLR8, TMEM127, TNF, TNFAIP2, TNFAIP8, TNFRSF1B, TNIP1, TRAF1, TREM1, TREML4, TRIM25, TYMP, UNC93B1, VASP, VAV1, WIPF1, ZC3H12A, ZNFX1
